Curated Gene Ontology annotations of one organism
Evidence codes: IDA direct assay; IEP expression pattern; ISS sequence or structural similarity

2 iron, 2 sulfur cluster binding (molecular function, GO:0051537)
- AXOR (Xanthine dehydrogenase): enables, ISS

flavin adenine dinucleotide binding (molecular function, GO:0050660)
- AXOR: enables, ISS

molybdopterin cofactor binding (molecular function, GO:0043546)
- AXOR: enables, ISS

protein homodimerization activity (molecular function, GO:0042803)
- AXOR: enables, IDA PMID:25513995; enables, IDA PMID:23773263

protein serine kinase activity (molecular function, GO:0106310)
- hog1 (Mitogen-activated protein kinase hog1): enables, ISS

xanthine dehydrogenase activity (molecular function, GO:0004854)
- AXOR: enables, IDA PMID:23773263

cytoplasm (cellular component, GO:0005737)
- AXOR: located in, IDA PMID:23773263

cellular response to ammonium ion (biological process, GO:0071242)
- AXOR: involved in, IEP PMID:23773263

cellular response to cadmium ion (biological process, GO:0071276)
- AXOR: involved in, IDA PMID:23773263

cellular response to copper ion (biological process, GO:0071280)
- AXOR: involved in, IDA PMID:23773263

cellular response to iron ion (biological process, GO:0071281)
- AXOR: involved in, IDA PMID:23773263

cellular response to nitrate (biological process, GO:0071249)
- AXOR: involved in, IEP PMID:23773263

cellular response to zinc ion (biological process, GO:0071294)
- AXOR: involved in, IDA PMID:23773263

guanine catabolic process (biological process, GO:0006147)
- AXOR: involved in, IDA PMID:23773263

hypoxanthine catabolic process (biological process, GO:0009114)
- AXOR: involved in, IDA PMID:23773263

purine nucleobase catabolic process (biological process, GO:0006145)
- AXOR: involved in, IDA PMID:23773263; involved in, IDA PMID:25513995

xanthine catabolic process (biological process, GO:0009115)
- AXOR: involved in, IDA PMID:23773263

Organism: Blastobotrys adeninivorans
